cochlear duct epithelium
Mus musculus, Alliance of Genome Resources curated wild-type expression

Identifier: EMAPA:17600
Parent terms: part of cochlear duct; part of cochlea epithelium
Aspect: anatomical structure

Genes expressed here (142):
- Ocln (occludin): (TS20, immunohistochemistry) PMID:17666436
- Atoh1 (atonal bHLH transcription factor 1): (TS27, knock-in reporter) PMID:31932950; (TS26, knock-in reporter) PMID:31932950; 4 more
- Epha7 (Eph receptor A7): (TS20, immunohistochemistry) PMID:10640695; (TS22, immunohistochemistry) PMID:10640695
- Bmp6 (bone morphogenetic protein 6): (TS23, immunohistochemistry) PMID:8421061
- Ush1c (USH1 protein network component harmonin): (TS25, immunohistochemistry) PMID:15461667
- Crabp1 (cellular retinoic acid binding protein I): (TS22, RNA in situ) PMID:1966045
- Dusp7 (dual specificity phosphatase 7): (TS22, RNA in situ) PMID:18058922; (TS26, RNA in situ) PMID:18058922
- Col2a1 (collagen, type II, alpha 1): (TS22, RNA in situ) PMID:1879363
- Six1 (sine oculis-related homeobox 1): (TS26, knock-in reporter) PMID:12834866
- Acvr2b (activin receptor IIB): (TS21, RNA in situ) PMID:7821227; (TS20, RNA in situ) PMID:7821227
- Cdkn1b (cyclin dependent kinase inhibitor 1B): (TS22, immunohistochemistry) PMID:18291358; (TS23, immunohistochemistry) PMID:11973280
- Tgfb2 (transforming growth factor, beta 2): (TS22, RNA in situ) PMID:10349630; (TS23, RNA in situ) PMID:15031101; 3 more
- Cachd1 (cache domain containing 1): (TS24, RNA in situ) PMID:34388681; (TS28, RNA in situ) PMID:34388681
- Heyl (hairy/enhancer-of-split related with YRPW motif-like): (TS24, RNA in situ) PMID:18291358; (TS26, RNA in situ) PMID:18291358
- Ca2 (carbonic anhydrase 2): (TS23, RNA in situ) PMID:23233153
- Ncoa1 (nuclear receptor coactivator 1): (TS27, immunohistochemistry) PMID:40577120
- Dtna (dystrobrevin alpha): (TS20, immunohistochemistry) PMID:15261837
- Aqp2 (aquaporin 2): (TS20, immunohistochemistry) PMID:11081612; (TS21, immunohistochemistry) PMID:11081612; 1 more
- Tbx3 (T-box 3): (TS20, immunohistochemistry) PMID:33795231; (TS20, RNA in situ) PMID:33795231
- Cltc (clathrin heavy chain): (TS27, immunohistochemistry) PMID:30061390
- Myo9a (myosin IXa): (TS24, RNA in situ) PMID:10409426
- Madd (MAP-kinase activating death domain): (TS24, immunohistochemistry) PMID:38011198; (TS26, immunohistochemistry) PMID:38011198; 2 more
- Dlg1 (discs large MAGUK scaffold protein 1): (TS23, immunohistochemistry) PMID:23349879
- Pcdh15 (protocadherin 15): (TS24, RNA in situ) PMID:11429292; (TS20, RNA in situ) PMID:11429292; 2 more
- Gjb2 (gap junction protein, beta 2): (TS24, knock-in reporter) PMID:14686892; (TS21, knock-in reporter) PMID:14686892; 2 more
- Trpc3 (transient receptor potential cation channel, subfamily C, member 3): (TS26, immunohistochemistry) PMID:20229053
- Sstr3 (somatostatin receptor 3): (TS25, immunohistochemistry) PMID:25149275; (TS22, immunohistochemistry) PMID:25149275
- Macrod2 (mono-ADP ribosylhydrolase 2): (TS22, RNA in situ) PMID:17586838
- Prps1 (phosphoribosyl pyrophosphate synthetase 1): (TS26, RNA in situ) PMID:20021999
- Akr1c6 (aldo-keto reductase family 1, member C6): (TS23, RNA in situ) PMID:21267068
- Mir96 (microRNA 96): (TS25, RNA in situ) PMID:19602392; (TS20, RNA in situ) PMID:19602392; 2 more
- Gata3 (GATA binding protein 3): (TS24, immunohistochemistry) PMID:10447238; (TS22, immunohistochemistry) PMID:10447238
- Sod1 (superoxide dismutase 1, soluble): (TS25, RNA in situ) PMID:17786570; (TS24, RNA in situ) PMID:17786570; 1 more
- Fgfr1 (fibroblast growth factor receptor 1): (TS24, RNA in situ) PMID:20131355; (TS21, RNA in situ) PMID:20131355; 1 more
- Npy (neuropeptide Y): (TS27, RNA in situ) PMID:32404924
- Sstr4 (somatostatin receptor 4): (TS22, immunohistochemistry) PMID:25149275; (TS25, immunohistochemistry) PMID:25149275
- Tbx2 (T-box 2): (TS22, immunohistochemistry) PMID:36494345; (TS20, immunohistochemistry) PMID:36494345; 6 more
- Wnt7a (WNT family member 7A): (TS22, RNA in situ) PMID:12702652; (TS24, RNA in situ) PMID:34547456
- Otx1 (orthodenticle homeobox 1): (TS20, RNA in situ) PMID:8101484
- Myo7a (myosin VIIA): (TS24, immunohistochemistry) PMID:34547456; (TS28, immunohistochemistry) PMID:34395423; 11 more
- Nr2f2 (nuclear receptor subfamily 2, group F, member 2): (TS21, RNA in situ) PMID:15907456; (TS23, immunohistochemistry) PMID:15907456; 1 more
- Eya1 (EYA transcriptional coactivator and phosphatase 1): (TS21, RNA in situ) PMID:9020840
- Arnt (aryl hydrocarbon receptor nuclear translocator): (TS25, RNA in situ) PMID:12502753
- Emx2 (empty spiracles homeobox 2): (TS20, RNA in situ) PMID:20152827; (TS22, RNA in situ) PMID:20152827
- Cyp26a1 (cytochrome P450, family 26, subfamily a, polypeptide 1): (TS22, RNA in situ) PMID:16615129
- Gng8 (guanine nucleotide binding protein (G protein), gamma 8): (TS27, RNA in situ) PMID:32404924
- Dach1 (dachshund family transcription factor 1): (TS24, immunohistochemistry) PMID:11543628
- Otoa (otoancorin): (TS24, immunohistochemistry) PMID:11972037
- Shroom2 (shroom family member 2): (TS20, immunohistochemistry) PMID:17666436
- Sstr1 (somatostatin receptor 1): (TS22, immunohistochemistry) PMID:22986312
- Meg3 (maternally expressed 3): (TS22, RNA in situ) PMID:16342203
- Rgma (repulsive guidance molecule family member A): (TS22, RNA in situ) PMID:15053976
- Hey1 (hairy/enhancer-of-split related with YRPW motif 1): (TS25, RNA in situ) PMID:10415358
- Itga3 (integrin alpha 3): (TS20, immunohistochemistry) PMID:11891657; (TS22, immunohistochemistry) PMID:11891657; 1 more
- Cpz (carboxypeptidase Z): (TS25, immunohistochemistry) PMID:11287206; (TS23, immunohistochemistry) PMID:11287206
- Sox2 (SRY (sex determining region Y)-box 2): (TS22, immunohistochemistry) PMID:40577120; (TS22, immunohistochemistry) PMID:34124068; 22 more
- Diaph2 (diaphanous related formin 2): (TS26, immunohistochemistry) PMID:36689403; (TS25, immunohistochemistry) PMID:36689403; 2 more
- Otx2 (orthodenticle homeobox 2): (TS20, RNA in situ) PMID:8101484
- Mir183 (microRNA 183): (TS23, RNA in situ) PMID:19602392; (TS26, RNA in situ) PMID:21360794; 3 more
- Tjp1 (tight junction protein 1): (TS20, immunohistochemistry) PMID:17666436
- Kncn (kinocilin): (TS26, immunohistochemistry) PMID:15855039
- Fgfr2 (fibroblast growth factor receptor 2): (TS22, RNA in situ) PMID:8393815; (TS24, RNA in situ) PMID:20131355
- Porcn (porcupine O-acyltransferase): (TS24, RNA in situ) PMID:34547456; (TS20, RNA in situ) PMID:34547456
- Pvalb (parvalbumin): (TS27, RNA in situ) PMID:32404924; (TS28, immunohistochemistry) PMID:27465826
- Neo1 (neogenin): (TS22, immunohistochemistry) PMID:16552762
- Esrp1 (epithelial splicing regulatory protein 1): (TS26, RNA in situ) PMID:29107558; (TS24, RNA in situ) PMID:29107558; 1 more
- Gsc (goosecoid homeobox): (TS22, RNA in situ) PMID:8101169
- Ccer2 (coiled-coil glutamate-rich protein 2): (TS27, RNA in situ) PMID:32404924
- Dusp6 (dual specificity phosphatase 6): (TS20, RNA in situ) PMID:18058922; (TS24, RNA in situ) PMID:18058922; 2 more
- Amer2 (APC membrane recruitment 2): (TS22, RNA in situ) PMID:20503382
- Sox10 (SRY (sex determining region Y)-box 10): (TS24, knock-in reporter) PMID:23684581; (TS21, RNA in situ) PMID:11113541; 1 more
- Tdg (thymine DNA glycosylase): (TS26, RNA in situ) PMID:9794235
- Hmx2 (H6 homeobox 2): (TS22, RNA in situ) PMID:11091080
- Ccnd1 (cyclin D1): (TS21, immunohistochemistry) PMID:19854167; (TS24, immunohistochemistry) PMID:19854167
- Shc4 (SHC (Src homology 2 domain containing) family, member 4): (TS23, immunohistochemistry) PMID:21117147; (TS22, immunohistochemistry) PMID:21117147
- Pax2 (paired box 2): (TS23, immunohistochemistry) PMID:30410537; (TS20, immunohistochemistry) PMID:30410537; 2 more
- Wls (wntless WNT ligand secretion mediator): (TS20, RNA in situ) PMID:34547456
- Amer1 (APC membrane recruitment 1): (TS22, RNA in situ) PMID:20503382
- Lgr6 (leucine-rich repeat-containing G protein-coupled receptor 6): (TS26, knock-in reporter) PMID:26029045; (TS23, knock-in reporter) PMID:26029045; 2 more
- Chd8 (chromodomain helicase DNA binding protein 8): (TS20, RNA in situ) PMID:30277262
- Bmp4 (bone morphogenetic protein 4): (TS21, RNA in situ) PMID:31932950
- Ezh2 (enhancer of zeste 2 polycomb repressive complex 2 subunit): (TS28, immunohistochemistry) PMID:27465826; (TS27, immunohistochemistry) PMID:27465826; 3 more
- Tnfrsf19 (tumor necrosis factor receptor superfamily, member 19): (TS21, RNA in situ) PMID:10764796
- Ntrk3 (neurotrophic tyrosine kinase, receptor, type 3): (TS22, immunohistochemistry) PMID:18438927
- Dab2 (disabled 2, mitogen-responsive phosphoprotein): (TS27, immunohistochemistry) PMID:30061390
- Cdh1 (cadherin 1): (TS21, immunohistochemistry) PMID:36494345; (TS20, immunohistochemistry) PMID:36494345; 2 more
- Alcam (activated leukocyte cell adhesion molecule): (TS21, RNA in situ) PMID:10906467
- Chd7 (chromodomain helicase DNA binding protein 7): (TS20, RNA in situ) PMID:30277262
- Mycn (Mycn proto-oncogene, bHLH transcription factor): (TS23, RNA in situ) PMID:8150745; (TS26, RNA in situ) PMID:8150745
- Wnt5a (WNT family member 5A): (TS24, RNA in situ) PMID:34547456
- Whrn (whirlin): (TS26, RNA in situ) PMID:16434480
- Gba1 (glucosylceramidase beta 1): (TS22, RNA in situ) PMID:11749048; (TS24, RNA in situ) PMID:11749048
- Hes5 (hes family bHLH transcription factor 5): (TS22, RNA in situ) PMID:19373512
- Nog (noggin): (TS21, RNA in situ) PMID:31932950; (TS25, RNA in situ) PMID:31932950
- Dll1 (delta like canonical Notch ligand 1): (TS23, RNA in situ) PMID:10473135; (TS23, knock-in reporter) PMID:10473135
- Cdh23 (cadherin related 23 (otocadherin)): (TS28, RNA in situ) PMID:11138008
- Adgra3 (adhesion G protein-coupled receptor A3): (TS27, RNA in situ) PMID:34395423; (TS26, knock-in reporter) PMID:34395423
- Ctnnb1 (catenin beta 1): (TS20, immunohistochemistry) PMID:15078071; (TS21, immunohistochemistry) PMID:15078071
- Anks4b (ankyrin repeat and sterile alpha motif domain containing 4B): (TS25, immunohistochemistry) PMID:15461667
- Ncor1 (nuclear receptor co-repressor 1): (TS27, immunohistochemistry) PMID:40577120
- Tspyl2 (TSPY-like 2): (TS23, immunohistochemistry) PMID:12619135
- Nr2f1 (nuclear receptor subfamily 2, group F, member 1): (TS23, immunohistochemistry) PMID:15907456; (TS23, RNA in situ) PMID:15907456; 1 more
- Pten (phosphatase and tensin homolog): (TS25, immunohistochemistry) PMID:24252318
- Fut4 (fucosyltransferase 4): (TS24, immunohistochemistry) PMID:8593669; (TS21, immunohistochemistry) PMID:8593669; 2 more
- Lmo3 (LIM domain only 3): (TS22, RNA in situ) PMID:16597514
- Slitrk6 (SLIT and NTRK-like family, member 6): (TS23, RNA in situ) PMID:14643680; (TS21, RNA in situ) PMID:14643680
- Gata2 (GATA binding protein 2): (TS26, immunohistochemistry) PMID:20652952
- Jag1 (jagged 1): (TS20, RNA in situ) PMID:10473135; (TS20, immunohistochemistry) PMID:16410827
- Sstr5 (somatostatin receptor 5): (TS25, immunohistochemistry) PMID:25149275; (TS22, immunohistochemistry) PMID:25149275
- Clu (clusterin): (TS21, RNA in situ) PMID:15031101
- Lfng (LFNG O-fucosylpeptide 3-beta-N-acetylglucosaminyltransferase): (TS22, RNA in situ) PMID:40577120
- Hes3 (hes family bHLH transcription factor 3): (TS22, RNA in situ) PMID:9152013; (TS24, RNA in situ) PMID:9152013
- Aimp1 (aminoacyl tRNA synthetase complex-interacting multifunctional protein 1): (TS21, RNA in situ) PMID:10878614
- Alk (anaplastic lymphoma kinase): (TS24, immunohistochemistry) PMID:16458083
- Tbx1 (T-box 1): (TS20, RNA in situ) PMID:8853987
- Hey2 (hairy/enhancer-of-split related with YRPW motif 2): (TS25, RNA in situ) PMID:10415358
- Gjb1 (gap junction protein, beta 1): (TS23, RNA in situ) PMID:14516671
- Gsk3b (glycogen synthase kinase 3 beta): (TS22, RNA in situ) PMID:34547456; (TS22, immunohistochemistry) PMID:34547456
- Cdh2 (cadherin 2): (TS21, immunohistochemistry) PMID:36494345; (TS23, immunohistochemistry) PMID:36494345; 2 more
- Septin7 (septin 7): (TS21, immunohistochemistry) PMID:22575789; (TS23, immunohistochemistry) PMID:22575789
- Fst (follistatin): (TS21, RNA in situ) PMID:7821227; (TS20, RNA in situ) PMID:7821227
- Myo6 (myosin VI): (TS25, immunohistochemistry) PMID:36689403; (TS25, immunohistochemistry) PMID:31077553; 4 more
- Cwc27 (CWC27 spliceosome-associated protein): (TS26, RNA in situ) PMID:40774603; (TS27, RNA in situ) PMID:40774603; 2 more
- Itga6 (integrin alpha 6): (TS20, immunohistochemistry) PMID:11891657; (TS22, immunohistochemistry) PMID:11891657; 1 more
- Calb2 (calbindin 2): (TS22, immunohistochemistry) PMID:34124068
- Arnt2 (aryl hydrocarbon receptor nuclear translocator 2): (TS25, RNA in situ) PMID:12502753; (TS23, RNA in situ) PMID:12502753
- Acvr2a (activin receptor IIA): (TS21, RNA in situ) PMID:7821227; (TS20, RNA in situ) PMID:7821227
- Cd164l2 (CD164 sialomucin-like 2): (TS27, RNA in situ) PMID:32404924
- Fat1 (FAT atypical cadherin 1): (TS22, RNA in situ) PMID:16059920
- Fat3 (FAT atypical cadherin 3): (TS22, RNA in situ) PMID:16059920
- Lhx3 (LIM homeobox protein 3): (TS25, immunohistochemistry) PMID:31077553
- Amer3 (APC membrane recruitment 3): (TS22, RNA in situ) PMID:20503382
- Rprm (reprimo, TP53 dependent G2 arrest mediator candidate): (TS27, RNA in situ) PMID:32404924
- Casp3 (caspase 3): (TS20, immunohistochemistry) PMID:19748502
- Mir182 (microRNA 182): (TS23, RNA in situ) PMID:19602392; (TS26, RNA in situ) PMID:21360794; 2 more
- Hmx3 (H6 homeobox 3): (TS22, RNA in situ) PMID:11091080
- Notch1 (notch 1): (TS22, RNA in situ) PMID:10080181; (TS22, immunohistochemistry) PMID:17685488
- Aldh1a2 (aldehyde dehydrogenase family 1, subfamily A2): (TS26, RNA in situ) PMID:9106168
- Sstr2 (somatostatin receptor 2): (TS22, immunohistochemistry) PMID:22986312
- Lhfpl5 (lipoma HMGIC fusion partner-like 5): (TS24, immunohistochemistry) PMID:15905332
- Msrb3 (methionine sulfoxide reductase B3): (TS26, immunohistochemistry) PMID:24191262
- Sulf1 (sulfatase 1): (TS22, RNA in situ) PMID:20503373
